# COG3

Organism: Homo sapiens
Source: Enrichr library BioPlex 2017
Set type: proteins that physically interact with the named protein or belong to its complex
Resource: http://bioplex.hms.harvard.edu/

Genes (19):
- COMMD8 (COMM domain containing 8)
- CEP250 (centrosomal protein 250)
- SCN2B (sodium voltage-gated channel beta subunit 2)
- COG1 (component of oligomeric golgi complex 1)
- COG5 (component of oligomeric golgi complex 5)
- CCDC18 (coiled-coil domain containing 18)
- COG8 (component of oligomeric golgi complex 8)
- UXS1 (UDP-glucuronate decarboxylase 1)
- CD274 (CD274 molecule)
- HAUS4 (HAUS augmin like complex subunit 4)
- COG2 (component of oligomeric golgi complex 2)
- HAUS3 (HAUS augmin like complex subunit 3)
- COG4 (component of oligomeric golgi complex 4)
- VSIG2 (V-set and immunoglobulin domain containing 2)
- OPRM1 (opioid receptor mu 1)
- TBCC (tubulin folding cofactor C)
- BSG (basigin (Ok blood group))
- COG6 (component of oligomeric golgi complex 6)
- COG7 (component of oligomeric golgi complex 7)
